positive regulation of alcohol biosynthetic process
Homo sapiens, Harmonizome dataset GO Biological Process Annotations 2015

Any process that activates or increases the frequency, rate or extent of alcohol biosynthetic process. (Gene Ontology, GO_1902932)

Link: http://amigo.geneontology.org/amigo/term/GO:1902932
Set type: biological process

Genes (20):
- ABCG1 (ATP binding cassette subfamily G member 1)
- ACSL3 (acyl-CoA synthetase long chain family member 3)
- ADCYAP1R1 (ADCYAP receptor type I)
- BMP6 (bone morphogenetic protein 6)
- FGF1 (fibroblast growth factor 1)
- GPER1 (G protein-coupled estrogen receptor 1)
- HRH1 (histamine receptor H1)
- IFNG (interferon gamma)
- IL1B (interleukin 1 beta)
- LHCGR (luteinizing hormone/choriogonadotropin receptor)
- MAS1 (MAS1 proto-oncogene, G protein-coupled receptor)
- P2RY1 (purinergic receptor P2Y1)
- POR (cytochrome p450 oxidoreductase)
- POU1F1 (POU class 1 homeobox 1)
- PRKAA1 (protein kinase AMP-activated catalytic subunit alpha 1)
- PTH1R (parathyroid hormone 1 receptor)
- SNCA (synuclein alpha)
- SREBF1 (sterol regulatory element binding transcription factor 1)
- TNF (tumor necrosis factor)
- WNT4 (Wnt family member 4)
